# brain cell line

Organism: Homo sapiens
Source: Harmonizome dataset TISSUES Text-mining Tissue Protein Expression Evidence Scores
Set type: tissue
Association: protein-tissue associations from automated text-mining of biomedical literature
Measurement: association by text-mining

Genes (1644):
TP53, AKT1, CASP3, EGFR, PTEN, BAX, MMP2, MGMT, GDNF, ADCY2, PROM1, KNG1, TNFSF10, P2RY2, GFAP, MMP9, IL1B, NGF, PRKDC, MET, CDKN1A, ANXA5, FN1, BCL2L1, JUN,
TNF, CCND1, LRRC4, BIRC5, MTOR, FGF2, CLDN5, STAT3, POLE2, TOP1, PSENEN, CASP9, CDKN2A, CASP8, NES, DNMT3B, IL13RA2, PARP1, TGFB1, CDK4, TACR1, FASLG, GJA1, VEGFA, GNA15,
GNA11, HIF1A, IL6, MDM2, EGR1, CDK2, OCLN, SRC, RAC1, HTR3A, RB1, RAC3, SEBOX, TNC, ABCB1, TAC1, CRYAB, PLAU, BECN1, COX8A, P2RY6, LRIG3, H2AX, HSPA4, FGF1,
INS, DNTT, CD44, DDX1, NFKBIA, IGF1, ABCG2, HDAC9, HSP90AA1, TNS1, TJP1, ICAM1, PDGFB, SRSF1, LRIG1, P2RY11, PPAN-P2RY11, CALM1, BEND3, PTN, HGF, CALM2, CALM3, TGFB2, FOS,
MUC5B, IDH1, OPRM1, HRAS, CDK6, BDNF, CAV1, GLB1, AIFM1, ATM, IL13, DIABLO, HPD, TIMP1, TIMP2, ABCC1, MCRIP2, XIAP, CREB1, CDKN1B, P2RX7, CASP7, FBXO17, NOTCH1, TP53TG5,
MAP2, MIR21, IL1A, MYCN, PTGS2, TFPI2, NMB, IFNB1, KIF5B, CDC42, F2R, RET, SARS1, TERT, DES, CADM3, NRTN, CAT, ING4, IFNA1, PCNA, MAPK8, VCAM1, P2RY14, PSMC6,
RFX1, PSEN1, GLUL, SERPINE2, DNAH8, ATG5, FLT1, THBS1, SLC1A2, ACTG1, CNR1, CTSB, GALC, TNFRSF10B, SYF2, JAG2, ENO2, SLC1A1, ADAM17, LGI1, RASL10A, CDH2, CCNB1, RPS6KB1, MYC,
BCL2L12, TFRC, CXCL8, BCL2, CHAT, ARTN, SOD2, E2F4, MAG, GLI1, CCL2, H4C3, H4C2, H4C1, H4C6, H4C5, H4C4, H4C12, H4C11, H4C9, H4C8, H4C15, H4C14, H4C13, H4C16,
TSPO, CCN1, TF, VCL, NOTCH2, ABCC3, PLG, NRP1, TAT, HSP90B1, NTF3, PTPN11, NMBR, MAPK3, ACTB, PNMA8A, BCL2L11, IGF1R, CCN3, DDIT3, P2RY1, PDC, NOTCH2NLA, ADGRB1, MBTPS1,
CCR5, RBP3, ASIC1, BMI1, CD4, MAP4, ERBB2, STAT1, JAK2, ZNF320, SEMA3B, SLC2A1, EPHA2, SLC1A3, MIR145, S100B, NGFR, EPHB2, CHEK1, RAD51, NCAM1, DNM2, APAF1, TYRO3, TPD52L2,
GRP, RPSA, ADRA2B, MMP1, SOX2, SLC6A1, SEPTIN7, SEMA6B, MAPT, CDC25C, FGFR1, PTPRZ1, CXCL12, SPARC, C2CD4D, LDLR, EIF2AK3, RASSF4, MARCKS, MAP1LC3B, MBP, RPS6, CDH5, ALB, TMEM14A,
FPR1, TSPYL5, APP, FOSL1, SMUG1, ATP10B, DMXL1, PLK1, CDK1, MLXIPL, BCAS1, PXN, ADGRB3, CTSL, UGCG, MARK4, HSPA8, GSTA4, NDRG1, GADD45A, ADCY4, PSPN, MDK, PLA2G1B, SP1,
EDN3, MIR184, IDO1, GSTA3, LGI2, GSTA2, ADCY7, PDGFA, ING1, SCTR, HPDL, CCR3, CWC27, GSTA1, H3-7, P2RY12, ILK, STX1A, TSPYL4, CALR, FURIN, ZHX2, SLC7A5, H3-3B, H3-3A,
ANXA2, HLA-B, ROS1, MAGEB18, NRL, AQP4, CHRNA4, SST, DECR1, XRCC6, PEA15, GSK3B, MIR221, NT5E, GPR17, SEMA3G, KAT5, GTF3C5, SPANXD, RSL1D1, RBL2, MYOG, TMEM207, B3GALNT1, MIR137,
ADCY5, PFDN1, BACE1, NUCLEOLIN, HMOX1, MAPK14, ADCY8, ADGRB2, YEATS4, ST8SIA2, RAP2B, ACOT12, RAB1B, HSF1, BNIP3, GAPDH, BCAN, INSR, PDGFRA, BAD, IGFBP3, SAR1A, KDR, PDGFRB, OPN1LW,
ARF3, OPN1MW2, ADCY1, PITX1, IDH2, ADCY3, ADCY9, LRP1B, L1CAM, ERN1, HSPA5, CCNK, CHRNA1, CXCR4, SYP, OPN1MW, WEE1, PTPRD, LGALS1, IRS1, PLXNA1, PTPN12, MDM4, MSI1, AURKA,
CEP350, YBX1, PSEN2, WNT2, PENK, ATG7, PRKD2, CXADR, APOE, IGF2, CNTF, CA9, ELAVL1, ENKUR, P2RY4, ADA, ITGA2, HRH1, PCDH18, ZSWIM5, CNP, CHI3L2, PPARG, ST8SIA3, PPARA,
JAK1, DIS3L, PTCH1, FAAH, AURKB, IL2, ABCF3, LGI4, GPX1, ADCY10, EEF2K, NDUFA13, PCDHGA10, EDNRB, HOXD10, ARHGAP27, CUL9, PTK2, GRB2, ULK1, PDCD4, ADRA2C, UGT8, DYRK3, NTRK3,
ERCC1, SHH, PI15, SPHK1, PTK2B, IRF1, PRNP, ADAM10, CDKN2B, GPX5, AGBL2, UPRT, DRD2, ZC2HC1A, EPS8L1, GPX4, ADRB1, THRA, PRKCH, LRRFIP1, CSF2, EIF4EBP1, PLA2G4A, TAP1, RHO,
GFRA1, BIRC3, ITGAV, MXD3, F3, MIR10B, ERBB3, MCL1, ADCY6, GNAT2, TUBA1A, CCND3, BHLHE23, VASP, ASMT, CASP6, OSM, CARD17P, OXCT1, KCNMA1, HK1, EDN1, MTDH, ERG, FABP12,
PDYN, PLAT, AXL, TUBG2, SLC8A2, MMP14, FOSB, MMP7, RNASEH2A, SMAD2, RSU1, CDH1, PDE6A, MAEA, NF2, PTPRB, MX2, P2RX2, P2RX3, MAPK9, HIC1, HTR1B, ESR1, EDNRA, DKK1,
GRK2, ZNF157, FOCAD, CXCL10, SSTR2, PTGDS, MRPS7, ABCC4, PTGIR, HLA-A, COL18A1, S1PR2, IMP3, XRCC5, MYOD1, HMGCR, CLTA, CAST, HAS1, GRK6, IGFBP5, B3GAT1, ATF6B, ABCA8, TICAM2,
LAMA4, SKP2, GTPBP4, MIR17, TXLNA, GPR132, SLC1A5, SPP1, PRDM2, HBA1, ZMYND10, MXD4, IGFBP4, FGF9, PIK3CA, ENTPD2, GNAS, CTSS, CEP162, EFNA1, SEC23IP, NF1, TNFRSF10A, MMP3, GSR,
CAV2, HELZ, OPRL1, ENDOG, TACR3, SLC44A1, HBA2, OTX2, MIIP, ERVW-1, KCNQ3, USH2A, PAX6, HLA-C, XRCC2, ARPP19, ID2, CD177, CHI3L1, EZR, CSN1S1, PLP1, POMC, RASSF1, CACNA1H,
AKT2, PYGO2, MIR19A, TJP2, PDE4A, CRK, PANX2, BNIP3L, PREP, MT2A, ATAD3A, MIR222, SAMD3, PSMD1, P2RX1, LUC7L, IGFBP2, A4GALT, NPS, CSTB, CTSA, MGAM, EEF2, ANGPT1, SRR,
IGHV3-30, NDRG4, ARF4, CRHR1, NEO1, DUSP5, CC2D1B, CCNE1, UPF2, XBP1, CCKBR, GDF15, LAMP1, PLK2, MGAT3, ADM, DLL1, BCAR1, KCNQ2, FLT4, EGR4, TMPRSS5, HLA-G, IGFBP7, PTBP1,
CCN2, SELE, BMP7, ABCF1, VCAN, THY1, ADRB2, NFE2L2, NANOG, APBB1, CD46, NR1I3, PPM1M, ESRRG, SOX21, NTRK1, IL4, ROCK1P1, RASAL2, EFNB1, MATR3, KIF21B, NPR1, GLIPR1, ACHE,
WWOX, IFIT1, SERPINB1, SQSTM1, PML, CCDC8, ETS1, ZFX, TNFRSF10C, VWF, LGALS7, RASSF7, TERF2IP, MYLK, RHOB, ANGPT2, PDE4C, SLC18A3, UBE2J1, ST6GAL1, NAA50, SLC25A16, PHF3, CACNA1G, ADAR,
PPM1D, SFN, PPP2R5D, SPINT2, BIRC2, PAK1, ST8SIA6, AGER, F2RL1, GCH1, OVCA2, PPM1H, AGT, EPHA8, NT5C1A, FANCD2, STYK1, ABCA10, EFEMP1, ULK3, ATF1, ST6GAL2, HGFAC, PLCG1, PIKFYVE,
DKK3, ST7L, TUBG1, TH, CTTN, C3AR1, FES, NRG1, CDK5, RHBDD1, KANK2, FOXM1, AKT3, ABCD3, IQGAP1, MANF, CYP1A1, MRAP, FUS, NOB1, GRPR, RASSF5, ST8SIA1, GUCY2C, GEMIN7,
MLST8, ZNF296, ANKHD1, FKBP7, FKBP9, MMUT, HSPA9, SAG, CSDC2, DRD3, CCND2, RICTOR, NOX4, LDHA, GAS1, CHPF, SMAD4, F2, PBXIP1, ROCK1, ERMN, CDK9, LTA, LGALS3, TPM1,
ZAR1, IL4R, CARD6, FKBP6, TFAP2A, SSTR1, PLEK, BEX2, LIN54, BTRC, TRPV1, PPP1R12A, SELENOF, STAG2, PLEKHA1, ITGA5, FADD, BAG3, TDG, RIN1, HSF2, ODC1, MAPKAPK2, COQ8A, DPP4,
ENO1, KLK15, L3MBTL1, PTPN3, SLC8A1, FKBP3, REL, CCR8, FGFR2, KLK7, PIEZO1, BEX1, MAGED4B, MAGED4, OLIG2, NOS2, SMAD3, MARK3, NCSTN, ARL4D, CCR2, ADARB2, AEBP1, ATRIP, CCL13,
PEG3, HPSE, LDHB, PIK3CD, PTPA, NOS3, ATF3, TLR3, PLCB1, SEMA3A, NRCAM, KCNA1, RASSF10, TSN, ANXA4, PCBP2, SLC40A1, CDC25A, SPAG1, CCL3, FEN1, CHKA, ALK, TK1, SIRPA,
MMP24, DDX43, CHRM3, ARR3, EGFLAM, LIX1, NRP2, KSR2, TMSB10, HTR1D, EPCAM, EPHB6, TGIF2LX, NTN4, FHL3, MELK, NR3C1, PSMG1, SART1, INPPL1, SLC29A1, PRKN, SERPINA4, SLC7A11, BLZF1,
CMKLR2, MAP1B, MX1, NTN3, MMP12, SDHAF2, TP73, CKB, NEURL1, OPN1SW, TGFBR1, HYOU1, CRX, HNF4A, SUCLG2, HDAC6, PLA2G6, ALPG, ALPL, ALPP, ITCH, MAGEC1, GLUD1, PNOC, GRIK5,
TRIM3, BFAR, TFAP2B, ADAM23, CAB39, PLPP3, DDX5, EIF5A, DUSP11, PTPRU, EXOSC5, PSD3, TXNL1, MAOA, PDGFD, EAPP, SLC5A6, LAMA2, TARBP2, ADRA1D, HCN2, EPB41L2, ABCA6, DNASE1L3, F11R,
GDI2, GUCY1A1, SC5D, CLDN12, SETDB1, EFL1, RECK, MT1E, SLC15A3, ARHGAP21, ABCB10, HHIP, SAMD9, TRHDE, PDE6G, DAP3, SPOCK3, GFPT2, SLC15A4, CXCL3, TNFSF14, SMC4, ZNF185, ABCA2, ELK1,
ABCF2, STX2, GRK3, CASP4, RAB3C, GUCY1B1, PARP2, C5AR1, ABCA5, SLC38A1, COL16A1, PDE4DIP, NECTIN3, GCN1, NRG2, PLB1, CLDN3, RAB3B, IFIT2, NQO1, MMP28, CARD10, SEPHS1, FERMT2, SFRP4,
CREBZF, TCFL5, RCVRN, NT5C2, ABCA3, PIN4, NSMAF, CDK7, SLC22A5, ARPC2, GNA12, SCN3B, SSBP3, COX6A1, STIP1, UBE4A, GPS2, C9orf78, RTKN, APOBEC3A, ATIC, SLC1A4, KIF23, ARHGEF2, GPR4,
FERMT1, APBB2, ITGA11, DEDD, MAP3K10, PMP22, MMP21, FYN, PI3, SMO, NAV3, MYLK3, MYL11, RD3, ERAP2, PDIA3, LIG4, SIM2, MSI2, FNDC3B, RPL5, CD109, DLG1, SYNJ2, NKX2-2,
ELN, B3GALT4, MBD1, SCGB1D1, CLPB, TBXA2R, ABCB7, KCNH1, NINJ1, SLC26A11, APOBEC3B, FAP, RAD50, FNTA, HMGCS1, NDUFV2, NSL1, DOHH, CXCL1, DDX47, C1R, PRDX3, ITGA4, SLC22A4, SOX14,
MALL, PSMB4, TRIM47, SMAD6, PDCD5, MYL12B, PHYH, GTSE1, CTNNA1, GHRH, LHFPL5, PDE2A, VAV2, RAB3A, ADGRE2, AKR7A2, MIR15B, DMBT1, RAP1B, ARL15, ZNF347, CACYBP, SLC29A2, CXCL2, LGALS8,
TGFBR2, CNMD, FKBP10, P2RX4, MTR, KCNH3, SLC67A1, TOMM40, ADAM28, ABCA12, CAMK2B, SLC44A2, SNRNP200, SLC4A4, CTNNA3, CYSLTR2, SEMA3D, RNF138, CNR2, OXCT2, DRAM1, GJB1, IFT122, TPM4, AXIN1,
DHCR7, EPB41, CYP4F22, CAMK2G, DLEU2L, EPHA5, CHST15, INPP5A, TYR, MARVELD2, DCTN2, GAD2, GPR162, MAL2, IFNL2, PCGF2, BDP1, NPC2, SLC22A8, MOSPD3, TNFRSF1B, EMP3, PINK1, ABCC5, NR2E1,
SCNN1D, PGPEP1, NPC1L1, ART1, MTA2, CD74, ITGB5, FKBP2, ABCA7, DFFB, CXCL5, SMPD3, CKM, TET3, ACAT1, NUMA1, SLC17A9, NTS, SLC29A4, KDM1A, PRIMA1, CARD16, TMBIM6, SLC37A4, FADS2,
TNFRSF1A, MOG, PPOX, ENC1, MIRLET7C, IFNL1, COL14A1, SELENOW, ATP2A2, HMCN1, CCNG2, CRH, ARL6IP5, RRM1, UBA3, HINFP, MCM2, ELAVL4, TALDO1, CXCL11, ABCE1, FDPS, ASIC2, CYBA, SDC2,
CCL5, CEMIP, MYH10, HOXC11, MIR22, EMC10, HTR2A, CD47, SERPINE1, RCOR1, SHC1, PRKCA, MKNK2, CLDN16, NPC1, CDKN2D, CASP2, PIP5K1A, ALOX5, NUTM1, FKBP1A, SMPD2, CH25H, AZU1, PHLPP1,
GRIN2B, HMGA2, ABCA1, PSMA5, ADGRG1, STARD6, ADAM19, IFNL3, RPS9, KIF14, MVP, LATS2, SDCBP, FGF16, GRIN2D, ANOS1, SCNN1G, TUB, SPAST, SLC25A20, NR2E3, ERBB4, RPL11, PDE3B, CTNNB1,
SLC35B2, SAA4, CNTFR, MGAT5, USP9X, SCNN1A, LGI3, UNC5A, DNMT3A, UPP1, MRPL12, PRPS1L1, ABCC6, IGFBP1, CPT1C, UBE2K, WNT3, LRP8, PIK3CB, MMP11, METTL13, MAP3K11, RNF2, HOXC6, MCRS1,
ADRA2A, ASPA, IFNA2, TPP2, NR1I2, PLD2, PARP15, ACACB, ZEB1, KCNA2, ESAM, ALOX12, UCN, ADORA3, TNFSF9, INPP1, PLXNC1, RHBG, STAU2, TIGAR, NPAS3, UCN3, IFI44, MIR185, NFATC3,
DYNC1LI1, PDCD1LG2, PHF6, SNCG, VSX2, SOCS3, LIN7A, MEIS1, SLC38A5, PLA2G10, KLKB1, CD3D, RAB11A, CBX7, MIR130B, IL1RN, RECQL, DEK, CNPY3, KLK6, MC1R, C1QB, PIAS3, ALDH1B1, UBQLN2,
NEK6, ARHGDIA, SUV39H1, LPO, ST3GAL3, GCM1, ROCK2, SEMA3E, YWHAB, TPM2, CDNF, MYF5, LATS1, MAML1, ARNT, ULBP1, SCO1, CDK20, TFR2, EP300, SCD, SWAP70, RHCG, SNAI1, VRK2,
EPHB4, CAPNS1, ERO1A, TRPC3, PLEKHF1, RHOXF2, MME, ELAVL2, CALU, PMEPA1, AGRP, FBLIM1, NEFL, GRM4, STRN4, PTHLH, PRMT1, CITED4, CRYAA, NPY, GPR183, DCK, RAB13, API5, GPR39,
DAAM1, SECTM1, STX8, DDB2, KIF11, ADK, FGFR4, SLC11A2, PAH, LRP5, ICAM2, LRIG2, ZCCHC7, NKD2, EFNA4, GNAT1, USP18, GPR15, FGF3, DRD4, CUL5, RPL19, MMP19, C1S, RHAG,
MICB, PMM2, CETN3, ACSS2, CHRNE, SEMA3F, ATF4, INPP4B, ATRN, SAMD4A, KIF3C, ATP13A2, UHRF2, MIR107, ATP1B2, NOX1, LASP1, MMP20, BRD4, KCNA10, NMT1, PNP, RPL32, RCC1, PNKP,
AKR1A1, ULK2, FAM107A, NTSR1, PPP1R15A, ZFP36, CTPS2, HMGB1, S100A10, PLAA, CLCN3, IKBKG, DGKZ, CBL, TARDBP, FRS2, ZNF395, CAPN2, PLA2G2A, LPAR4, CTAGE1, BEND5, ZFAT, BMP4, TNFRSF14,
TAPBP, MAP2K2, BAK1, ARG2, ASPM, PCLAF, RPL10, QDPR, IL13RA1, NALF2, ZYX, CSPG4, CACNA1S, CYP4B1, MYF6, CFHR3, MCC, MT1A, CORO1C, FAU, H1-6, PCNT, DAPK3, PLCB3, NGB,
MAOB, KIF1C, MAGEC2, RGS2, EIF2S1, CDH15, KIF4A, HNRNPF, CHST1, KCNN3, SPINT1, DDX53, BAGE2, SERPINA2, RPS8, BCCIP, ARF6, APH1A, EHD3, APLP1, NR1H3, KIRREL2, GPC1, DPP8, CADM4,
NECTIN1, CSNK2A1, F10, CYP2U1, STRADA, FSCN2, ADAP1, PRAMEF6, MIR191, STAU1, POU6F1, RASD1, PCDH8, CAMK2A, CTSG, PYGB, PYGL, PARP3, NFKBIE, PYGM, HSPA14, DCTN1, AIRE, B4GALNT1, PCDH10,
RYR1, CC2D1A, BMP5, KIFAP3, CCNT1, STX5, MCM4, SLC5A7, MMP25, MYL2, PKIA, ITGB8, GADD45B, EPHA3, HEPACAM, ITGB6, PRSS3, NACA3P, TNFRSF12A, CACNB4, WNT10B, DHCR24, FANCC, ADSS2, TPI1,
TNIP1, TAC4, BDKRB1, CAMK4, ACTC1, PDCL, ITGB7, HTATIP2, ERCC5, RGS14, GPSM1, S100A6, MYBL2, TFF2, CDKN1C, SLC1A7, TACR2, TPGS2, MPG, CDON, XPC, TFF1, EIF6, RAPSN, PRDX1,
EP400, ANKRD23, CDK2AP1, GGA3, FBXO2, MCAT, BDKRB2, PECR, DMRTA1, RAPGEF3, FAXDC2, CPN1, MEF2D, RAPGEF4, SLCO1B1, KCNH6, RXRA, EIF2AK2, FABP9, SLC6A2, LAP3, UBE2C, ADAM9, ABCB4, FFAR4,
MIR203A, NACA, SSTR5, PRKAR2B, ANTXR2, SULT1A4, SEPTIN3, ATR, TEN1, CR2, ASH2L, FANCA, TIMP4, CYSLTR1, ABCG1, KCNC1, SULT1A1, ID3, HAAO, CNN1, VEGFD, ULBP3, SYVN1, KRT31, MOGS,
CKMT1A, RNH1, SZRD1, PDCL2, LIN9, GCSH, TRRAP, ATP2B1, HOXB8, DMPK, VSNL1, TCF12, SGCA, ITGB4, MIR10A, SORL1, S100A13, EEA1, ZFY, CD79A, RANBP3, XPR1, CYFIP2, AK1, TP53INP1,
KIRREL1, CKMT2, S100A2, CA10, LSS, ARF5, PDE1A, BUB1B, LIMK2, NCAN, AANAT, RACGAP1, SLC7A4, PDE4B, CLU, TOP2B, E2F1, MAPK7, MIRLET7D
